Organism: Homo sapiens
Source: Enrichr library PFOCR Pathways 2023
Set type: genes read from a pathway figure of a published paper
Resource: https://pfocr.wikipathways.org/

Genes (10):
ACADS, COMP, DCT, MITF, MTOR, RICTOR, TNF, TSC2, TYR, TYRP1

Set: PMC4383556 F9
Study: PMC4383556
